HIF1A (hypoxia inducible factor 1 subunit alpha) (part 4 of 5)
Homo sapiens, TFLink, small- and large-scale evidence

Targets, continued:
PGAM1, PGAM2, PGAM5, PGAP1, PGAP2, PGAP3, PGAP4, PGAP6, PGBD1, PGBD2, PGBD3, PGBD4, PGBD5, PGBDF, PGC, PGCKA1, PGD, PGF, PGGHG, PGGT1B, PGK1, PGK2, PGLS, PGLYRP2, PGLYRP3,
PGM1, PGM2, PGM2L1, PGM3, PGP, PGPEP1, PGRMC1, PGRMC2, PGS1, PHACTR1, PHACTR2, PHACTR3, PHACTR4, PHAF1, PHAX, PHB1, PHB2, PHC1, PHC2, PHC3, PHETA1, PHETA2, PHF1, PHF10, PHF11,
PHF12, PHF13, PHF14, PHF19, PHF2, PHF20, PHF20L1, PHF21A, PHF21B, PHF23, PHF24, PHF3, PHF5A, PHF6, PHF7, PHF8, PHGDH, PHIP, PHKA1, PHKA2, PHKB, PHKG1, PHKG2, PHLDA1, PHLDA2,
PHLDA3, PHLDB1, PHLDB2, PHLDB3, PHLPP1, PHLPP2, PHOSPHO1, PHOSPHO2, PHOX2A, PHPT1, PHRF1, PHTF1, PHTF2, PHYH, PHYHD1, PHYHIP, PHYHIPL, PHYKPL, PI15, PI16, PI3, PI4K2A, PI4K2B, PI4KA, PI4KB,
PIANP, PIAS1, PIAS2, PIAS3, PIAS4, PIBF1, PICALM, PICK1, PID1, PIDD1, PIERCE1, PIERCE2, PIEZO1, PIEZO2, PIF1, PIGA, PIGB, PIGBOS1, PIGC, PIGF, PIGG, PIGH, PIGK, PIGL, PIGM,
PIGN, PIGO, PIGP, PIGQ, PIGR, PIGS, PIGT, PIGU, PIGV, PIGW, PIGX, PIGY, PIGZ, PIH1D1, PIH1D2, PIK3AP1, PIK3C2A, PIK3C2B, PIK3C2G, PIK3C3, PIK3CA, PIK3CB, PIK3CD, PIK3IP1, PIK3R1,
PIK3R2, PIK3R3, PIK3R4, PIK3R5, PIKFYVE, PIM1, PIM2, PIM3, PIMREG, PIN1, PIN4, PINK1, PINLYP, PINX1, PIP, PIP4K2A, PIP4K2B, PIP4K2C, PIP4P1, PIP4P2, PIP5K1A, PIP5K1B, PIP5K1C, PIP5KL1, PIPOX,
PIR, PISD, PITHD1, PITPNA, PITPNB, PITPNC1, PITPNM1, PITPNM2, PITPNM3, PITRM1, PITX1, PITX2, PITX3, PIWIL2, PIWIL4, PJA1, PJA2, PJVK, PKD1, PKD1L1, PKD1L2, PKD1L3, PKD2, PKD2L1, PKD2L2,
PKDCC, PKHD1, PKHD1L1, PKIA, PKIB, PKIG, PKM, PKMYT1, PKN1, PKN2, PKN3, PKNOX1, PKNOX2, PKP1, PKP2, PKP3, PKP4, PLA2G12A, PLA2G15, PLA2G2F, PLA2G3, PLA2G4A, PLA2G4B, PLA2G4C, PLA2G4D,
PLA2G4F, PLA2G6, PLA2G7, PLA2R1, PLAA, PLAAT1, PLAAT2, PLAAT3, PLAAT5, PLAC8, PLAC9, PLAG1, PLAGL1, PLAGL2, PLAT, PLAU, PLAUR, PLB1, PLBD1, PLBD2, PLCB1, PLCB2, PLCB3, PLCB4, PLCD1,
PLCD3, PLCD4, PLCE1, PLCG1, PLCG2, PLCH1, PLCH2, PLCL1, PLCL2, PLCXD1, PLCXD2, PLCXD3, PLCZ1, PLD1, PLD2, PLD3, PLD5, PLD6, PLEC, PLEK, PLEK2, PLEKHA1, PLEKHA2, PLEKHA3, PLEKHA4,
PLEKHA5, PLEKHA6, PLEKHA7, PLEKHA8, PLEKHB1, PLEKHB2, PLEKHD1, PLEKHF1, PLEKHF2, PLEKHG1, PLEKHG2, PLEKHG3, PLEKHG4, PLEKHG4B, PLEKHG5, PLEKHG6, PLEKHG7, PLEKHH1, PLEKHH2, PLEKHH3, PLEKHJ1, PLEKHM1, PLEKHM2, PLEKHM3, PLEKHN1,
PLEKHO1, PLEKHO2, PLEKHS1, PLET1, PLGRKT, PLIN1, PLIN2, PLIN3, PLIN4, PLIN5, PLK1, PLK2, PLK3, PLK4, PLK5, PLLP, PLOD1, PLOD2, PLOD3, PLP2, PLPBP, PLPP1, PLPP2, PLPP3, PLPP4,
PLPP5, PLPP6, PLPP7, PLPPR1, PLPPR2, PLPPR5, PLRG1, PLS1, PLS3, PLSCR1, PLSCR2, PLSCR3, PLSCR4, PLSCR5, PLTP, PLXDC1, PLXDC2, PLXNA2, PLXNA3, PLXNA4, PLXNB1, PLXNB2, PLXNB3, PLXNC1, PLXND1,
PM20D1, PM20D2, PMAIP1, PMCH, PMEL, PMEPA1, PMF1, PMFBP1, PMIS2, PML, PMM1, PMM2, PMP2, PMP22, PMPCA, PMPCB, PMS1, PMS2, PMVK, PNCK, PNISR, PNKD, PNKP, PNMA1, PNMA2,
PNMA8A, PNMA8C, PNN, PNO1, PNOC, PNP, PNPLA1, PNPLA2, PNPLA3, PNPLA4, PNPLA6, PNPLA7, PNPLA8, PNPO, PNPT1, PNRC1, PNRC2, POC1A, POC1B, POC1B-GALNT4, POC5, PODN, PODNL1, PODXL, PODXL2,
POF1B, POFUT1, POFUT2, POFUT3, POFUT4, POGK, POGLUT1, POGLUT2, POGLUT3, POGZ, POLA1, POLA2, POLB, POLD1, POLD2, POLD3, POLD4, POLDIP2, POLDIP3, POLE, POLE2, POLE3, POLE4, POLG, POLG2,
POLH, POLI, POLK, POLL, POLM, POLN, POLQ, POLR1A, POLR1B, POLR1C, POLR1D, POLR1E, POLR1F, POLR1G, POLR1H, POLR2A, POLR2B, POLR2C, POLR2D, POLR2E, POLR2F, POLR2G, POLR2H, POLR2I, POLR2J,
POLR2J3, POLR2K, POLR2L, POLR2M, POLR3A, POLR3B, POLR3C, POLR3D, POLR3E, POLR3F, POLR3G, POLR3GL, POLR3H, POLR3K, POLRMT, POM121, POM121C, POM121L12, POM121L2, POMGNT1, POMGNT2, POMK, POMP, POMT1, POMT2,
POMZP3, PON2, PON3, POP1, POP4, POP5, POP7, POPDC2, POPDC3, POR, PORCN, POT1, POTEG, POTEH, POU2AF1, POU2AF2, POU2AF3, POU2F1, POU2F2, POU2F3, POU3F1, POU3F2, POU4F2, POU6F1, POU6F2,
PPA1, PPA2, PPAN, PPARA, PPARD, PPARG, PPARGC1A, PPARGC1B, PPAT, PPCDC, PPCS, PPDPF, PPDPFL, PPEF1, PPEF2, PPFIA1, PPFIA2, PPFIA3, PPFIA4, PPFIBP1, PPFIBP2, PPHLN1, PPIA, PPIB, PPIC,
PPID, PPIE, PPIF, PPIG, PPIH, PPIL1, PPIL2, PPIL3, PPIL4, PPIL6, PPIP5K2, PPL, PPM1A, PPM1B, PPM1D, PPM1E, PPM1F, PPM1G, PPM1H, PPM1J, PPM1K, PPM1L, PPM1M, PPM1N, PPME1,
PPOX, PPP1CA, PPP1CB, PPP1CC, PPP1R10, PPP1R11, PPP1R12A, PPP1R12B, PPP1R12C, PPP1R13B, PPP1R13L, PPP1R14B, PPP1R14C, PPP1R14D, PPP1R15A, PPP1R15B, PPP1R16A, PPP1R16B, PPP1R18, PPP1R1A, PPP1R1B, PPP1R1C, PPP1R2, PPP1R21, PPP1R26,
PPP1R2C, PPP1R35, PPP1R36, PPP1R37, PPP1R3B, PPP1R3C, PPP1R3D, PPP1R3E, PPP1R3F, PPP1R3G, PPP1R42, PPP1R7, PPP1R8, PPP1R9A, PPP1R9B, PPP2CA, PPP2CB, PPP2R1A, PPP2R1B, PPP2R2A, PPP2R2B, PPP2R2C, PPP2R2D, PPP2R3A, PPP2R3B,
PPP2R3C, PPP2R5A, PPP2R5B, PPP2R5C, PPP2R5D, PPP2R5E, PPP3CA, PPP3CB, PPP3CC, PPP3R1, PPP4C, PPP4R1, PPP4R2, PPP4R3A, PPP4R3B, PPP4R3C, PPP4R4, PPP5C, PPP5D1P, PPP6C, PPP6R1, PPP6R2, PPP6R3, PPRC1, PPT1,
PPT2, PPTC7, PPWD1, PPY, PQBP1, PRAC1, PRAC2, PRADC1, PRAF2, PRAG1, PRAME, PRC1, PRCC, PRCD, PRCP, PRDM1, PRDM10, PRDM11, PRDM12, PRDM15, PRDM16, PRDM2, PRDM4, PRDM5, PRDM8,
PRDM9, PRDX1, PRDX2, PRDX3, PRDX4, PRDX5, PRDX6, PREB, PRELID1, PRELID2, PRELID3A, PRELID3B, PRELP, PREP, PREPL, PREX1, PREX2, PRH1, PRICKLE1, PRICKLE2, PRICKLE3, PRICKLE4, PRIM1, PRIM2, PRIMA1,
PRIMPOL, PRKAA1, PRKAA2, PRKAB1, PRKAB2, PRKACA, PRKACB, PRKAG1, PRKAG2, PRKAG3, PRKAR1A, PRKAR1B, PRKAR2A, PRKAR2B, PRKCA, PRKCB, PRKCD, PRKCE, PRKCG, PRKCH, PRKCI, PRKCQ, PRKCSH, PRKCZ, PRKD1,
PRKD2, PRKD3, PRKDC, PRKG1, PRKG2, PRKN, PRKRA, PRKRIP1, PRKX, PRLHR, PRLR, PRMT1, PRMT2, PRMT2IP, PRMT3, PRMT5, PRMT6, PRMT7, PRMT8, PRMT9, PRND, PRNP, PRNT, PROC, PROCA1,
PROCR, PRODH2, PROK1, PROKR1, PROM2, PROP1, PRORP, PROS1, PROSER1, PROSER2, PROSER3, PROX1, PROX2, PROZ, PRP4K, PRPF18, PRPF19, PRPF3, PRPF31, PRPF38A, PRPF38B, PRPF39, PRPF4, PRPF40A, PRPF40B,
PRPF6, PRPF8, PRPH, PRPS1, PRPS2, PRPSAP1, PRPSAP2, PRR11, PRR12, PRR13, PRR14, PRR14L, PRR15, PRR15L, PRR16, PRR18, PRR19, PRR22, PRR23C, PRR27, PRR29, PRR3, PRR34, PRR35, PRR36,
PRR4, PRR5, PRR5-ARHGAP8, PRR5L, PRR7, PRR9, PRRC1, PRRC2A, PRRC2B, PRRC2C, PRRG1, PRRG2, PRRG4, PRRT1, PRRT1B, PRRT2, PRRT3, PRRT4, PRRX1, PRRX2, PRSS12, PRSS16, PRSS22, PRSS23, PRSS27,
PRSS35, PRSS46P, PRSS50, PRSS51, PRSS53, PRSS56, PRSS8, PRTFDC1, PRTG, PRUNE1, PRUNE2, PRX, PRXL2A, PRXL2B, PRXL2C, PSAP, PSAPL1, PSAT1, PSCA, PSD, PSD2, PSD3, PSD4, PSEN1, PSEN2,
PSENEN, PSIP1, PSKH1, PSKH2, PSMA1, PSMA2, PSMA3, PSMA4, PSMA5, PSMA6, PSMA7, PSMB1, PSMB10, PSMB11, PSMB2, PSMB3, PSMB4, PSMB5, PSMB6, PSMB7, PSMB8, PSMB9, PSMC1, PSMC2, PSMC3,
PSMC3IP, PSMC4, PSMC5, PSMC6, PSMD1, PSMD10, PSMD11, PSMD12, PSMD13, PSMD14, PSMD2, PSMD3, PSMD4, PSMD5, PSMD6, PSMD7, PSMD8, PSMD9, PSME1, PSME2, PSME3, PSME3IP1, PSME4, PSMF1, PSMG1,
PSMG2, PSMG3, PSMG4, PSORS1C1, PSPC1, PSPH, PSPN, PSRC1, PSTK, PSTPIP2, PTAFR, PTAR1, PTBP1, PTBP2, PTBP3, PTCD1, PTCD2, PTCD3, PTCH1, PTCH2, PTCHD1, PTCHD4, PTDSS1, PTDSS2, PTEN,
PTER, PTGDR, PTGDS, PTGER1, PTGER2, PTGER3, PTGER4, PTGES, PTGES2, PTGES3, PTGES3L, PTGFR, PTGFRN, PTGIS, PTGR1, PTGR2, PTGR3, PTGS1, PTGS2, PTH, PTH1R, PTHLH, PTK2, PTK2B, PTK6,
PTK7, PTMA, PTMS, PTN, PTOV1, PTP4A1, PTP4A2, PTP4A3, PTPA, PTPDC1, PTPMT1, PTPN1, PTPN11, PTPN12, PTPN13, PTPN14, PTPN18, PTPN2, PTPN21, PTPN22, PTPN23, PTPN3, PTPN4, PTPN6, PTPN9,
PTPRA, PTPRB, PTPRC, PTPRCAP, PTPRD, PTPRE, PTPRF, PTPRG, PTPRH, PTPRJ, PTPRK, PTPRM, PTPRN, PTPRN2, PTPRO, PTPRQ, PTPRR, PTPRS, PTPRU, PTPRZ1, PTRH1, PTRH2, PTRHD1, PTS, PTTG1,
PTTG1IP, PTX3, PUDP, PUF60, PUM1, PUM2, PUM3, PURA, PURB, PURG, PUS1, PUS10, PUS3, PUS7, PUS7L, PUSL1, PVALB, PVALEF, PVR, PWP1, PWP2, PWWP2A, PWWP2B, PWWP3A, PWWP3B,
PXDC1, PXDN, PXDNL, PXK, PXMP2, PXMP4, PXN, PXT1, PXYLP1, PYCARD, PYCR1, PYCR2, PYCR3, PYDC1, PYDC2, PYGB, PYGL, PYGM, PYGO1, PYGO2, PYM1, PYROXD1, PYROXD2, PYURF, PYY,
QARS1, QDPR, QKI, QNG1, QPCT, QPCTL, QPRT, QRFP, QRFPR, QRICH1, QRSL1, QSER1, QSOX1, QSOX2, QTGAL, QTMAN, QTRT1, QTRT2, R3HCC1, R3HCC1L, R3HDM1, R3HDM2, R3HDM4, R3HDML, RAB10,
RAB11A, RAB11B, RAB11FIP1, RAB11FIP2, RAB11FIP3, RAB11FIP4, RAB11FIP5, RAB12, RAB13, RAB14, RAB15, RAB17, RAB18, RAB19, RAB1A, RAB1B, RAB20, RAB21, RAB22A, RAB23, RAB24, RAB25, RAB26, RAB27A, RAB27B,
RAB28, RAB29, RAB2A, RAB2B, RAB30, RAB31, RAB32, RAB33A, RAB33B, RAB34, RAB35, RAB36, RAB37, RAB38, RAB39A, RAB39B, RAB3A, RAB3B, RAB3C, RAB3D, RAB3GAP1, RAB3GAP2, RAB3IL1, RAB3IP, RAB40B,
RAB40C, RAB42, RAB43, RAB4A, RAB4B, RAB5A, RAB5B, RAB5C, RAB5IF, RAB6A, RAB6B, RAB6C, RAB7A, RAB7B, RAB8A, RAB8B, RAB9A, RAB9B, RABAC1, RABEP1, RABEP2, RABEPK, RABGAP1, RABGAP1L, RABGEF1,
RABGGTA, RABGGTB, RABIF, RABL2A, RABL2B, RABL3, RABL6, RAC1, RAC2, RAC3, RACGAP1, RACK1, RAD1, RAD17, RAD18, RAD21, RAD21L1, RAD23A, RAD23B, RAD50, RAD51, RAD51AP1, RAD51AP2, RAD51B, RAD51C,
RAD51D, RAD52, RAD54B, RAD54L, RAD9A, RAD9B, RADIL, RADX, RAE1, RAET1E, RAET1G, RAET1L, RAF1, RAG1, RAI1, RAI14, RAI2, RALA, RALB, RALBP1, RALGAPA1, RALGAPA2, RALGAPB, RALGDS, RALGPS1,
RALGPS2, RALY, RALYL, RAMAC, RAMP1, RAN, RANBP1, RANBP10, RANBP17, RANBP2, RANBP3, RANBP3L, RANBP6, RANBP9, RANGAP1, RANGRF, RAP1A, RAP1B, RAP1GAP, RAP1GAP2, RAP1GDS1, RAP2A, RAP2B, RAP2C, RAPGEF1,
RAPGEF2, RAPGEF3, RAPGEF5, RAPGEF6, RAPGEFL1, RAPH1, RAPSN, RARA, RARB, RARG, RARRES1, RARS1, RARS2, RASA1, RASA2, RASA3, RASA4, RASA4B, RASAL1, RASAL2, RASAL3, RASD1, RASD2, RASEF, RASGEF1A,
RASGEF1B, RASGEF1C, RASGRF1, RASGRF2, RASGRP1, RASGRP2, RASGRP3, RASGRP4, RASIP1, RASL10A, RASL10B, RASL11A, RASL11B, RASL12, RASSF1, RASSF10, RASSF2, RASSF3, RASSF4, RASSF5, RASSF6, RASSF7, RASSF8, RASSF9, RAVER1,
RAVER2, RAX, RB1, RB1CC1, RBAK, RBAK-RBAKDN, RBBP4, RBBP5, RBBP6, RBBP7, RBBP8, RBBP8NL, RBBP9, RBCK1, RBFA, RBFOX1, RBFOX2, RBFOX3, RBIS, RBKS, RBL1, RBL2, RBM10, RBM11, RBM12,
RBM12B, RBM14, RBM15, RBM15B, RBM17, RBM18, RBM19, RBM20, RBM22, RBM23, RBM24, RBM25, RBM26, RBM27, RBM28, RBM3, RBM33, RBM34, RBM38, RBM39, RBM4, RBM41, RBM42, RBM43, RBM45,
RBM46, RBM47, RBM48, RBM4B, RBM5, RBM6, RBM7, RBM8A, RBMS1, RBMS2, RBMS3, RBMX, RBMX2, RBMXL1, RBP2, RBP4, RBP5, RBP7, RBPJ, RBPJL, RBPMS, RBPMS2, RBSN, RBX1, RC3H1,
RC3H2, RCAN1, RCAN2, RCAN3, RCBTB1, RCBTB2, RCC1, RCC1L, RCC2, RCCD1, RCE1, RCHY1, RCL1, RCN1, RCN2, RCN3, RCOR1, RCOR2, RCOR3, RCSD1, RD3, RD3L, RDH10, RDH11, RDH12,
RDH13, RDH14, RDH5, RDM1, RDX, RECK, RECQL, RECQL4, RECQL5, REDIC1, REEP1, REEP2, REEP3, REEP4, REEP5, REEP6, REG1A, REG1B, REG4, REL, RELA, RELB, RELCH, RELL1, RELL2,
RELN, RELT, REM2, REN, RENBP, REP15, REPIN1, REPS1, REPS2, RER1, RERE, RERG, RERGL, RESF1, RESP18, REST, RET, RETREG1, RETREG2, RETREG3, RETSAT, REV1, REV3L, REX1BD, REXO1,
REXO2, REXO4, REXO5, RFC1, RFC2, RFC3, RFC4, RFC5, RFESD, RFFL, RFK, RFLNA, RFNG, RFPL2, RFPL3, RFT1, RFTN1, RFWD3, RFX1, RFX2, RFX3, RFX4, RFX5, RFX6, RFX7,
RFX8, RFXANK, RFXAP, RGCC, RGL1, RGL2, RGL3, RGMA, RGMB, RGN, RGP1, RGPD8, RGR, RGS10, RGS11, RGS12, RGS14, RGS16, RGS17, RGS19, RGS2, RGS20, RGS22, RGS3, RGS4,
RGS5, RGS6, RGS7, RGS7BP, RGS9, RGS9BP, RGSL1, RHBDD1, RHBDD2, RHBDD3, RHBDF1, RHBDF2, RHBDL1, RHBDL2, RHBDL3, RHBG, RHCE, RHCG, RHD, RHEB, RHEBL1, RHEX, RHNO1, RHOA, RHOB,
RHOBTB1, RHOBTB2, RHOBTB3, RHOC, RHOD, RHOF, RHOG, RHOH, RHOJ, RHOQ, RHOT1, RHOT2, RHOU, RHOV, RHPN1, RHPN2, RIBC1, RIBC2, RIC1, RIC3, RIC8A, RIC8B, RICTOR, RIDA, RIF1,
RIGI, RIIAD1, RILP, RILPL1, RILPL2, RIMBP2, RIMKLA, RIMKLB, RIMOC1, RIMS1, RIMS2, RIMS3, RIMS4, RIN1, RIN2, RIN3, RING1, RINL, RINT1, RIOK1, RIOK2, RIOK3, RIOX1, RIOX2, RIPK1,
RIPK2, RIPK4, RIPOR1, RIPOR2, RIPOR3, RIPPLY2, RIT1, RIT2, RITA1, RLBP1, RLF, RLIG1, RLIM, RMC1, RMDN1, RMDN2, RMDN3, RMI1, RMI2, RMND1, RMND5A, RMND5B, RMP64, RNASE1, RNASE11,
RNASE4, RNASE7, RNASE8, RNASE9, RNASEH1, RNASEH2A, RNASEH2B, RNASEH2C, RNASEK, RNASEK-C17orf49, RNASEL, RNASET2, RND1, RND2, RND3, RNF10, RNF103, RNF11, RNF111, RNF113A, RNF114, RNF115, RNF121, RNF122, RNF123,
RNF126, RNF128, RNF13, RNF130, RNF135, RNF138, RNF139, RNF14, RNF141, RNF144A, RNF144B, RNF145, RNF146, RNF148, RNF149, RNF150, RNF151, RNF152, RNF157, RNF166, RNF167, RNF168, RNF169, RNF17, RNF170,
RNF175, RNF180, RNF181, RNF182, RNF183, RNF185, RNF187, RNF19A, RNF19B, RNF2, RNF20, RNF207, RNF208, RNF212, RNF212B, RNF213, RNF214, RNF215, RNF216, RNF217, RNF220, RNF222, RNF223, RNF224, RNF225,
RNF227, RNF24, RNF25, RNF26, RNF31, RNF32, RNF34, RNF38, RNF39, RNF4, RNF40, RNF41, RNF43, RNF44, RNF5, RNF6, RNF7, RNF8, RNFT1, RNFT2, RNGTT, RNH1, RNMT, RNPC3, RNPEP,
RNPEPL1, RNPS1, RO60, ROBO1, ROBO2, ROBO3, ROBO4, ROCK1, ROCK2, ROGDI, ROM1, ROMO1, ROPN1L, ROR1, ROR2, RORA, RORB, RORC, RP1, RP1L1, RP2, RP9, RPA1, RPA2, RPA3,
RPAIN, RPAP1, RPAP2, RPAP3, RPE, RPEL1, RPF1, RPF2, RPGR, RPGRIP1, RPGRIP1L, RPH3A, RPH3AL, RPIA, RPL10, RPL10A, RPL10L, RPL11, RPL12, RPL13, RPL13A, RPL14, RPL15, RPL17, RPL17-C18orf32,
RPL18, RPL18A, RPL19, RPL21, RPL22, RPL22L1, RPL23, RPL23A, RPL24, RPL26, RPL26L1, RPL27, RPL27A, RPL28, RPL29, RPL3, RPL30, RPL31, RPL32, RPL34, RPL35, RPL35A, RPL36, RPL36A, RPL36A-HNRNPH2,
RPL36AL, RPL37, RPL37A, RPL38, RPL39, RPL39L, RPL3L, RPL4, RPL41, RPL5, RPL6, RPL7, RPL7A, RPL7L1, RPL8, RPL9, RPLP0, RPLP1, RPLP2, RPN1, RPN2, RPP14, RPP21, RPP25, RPP25L,
RPP30, RPP38, RPP40, RPRD1A, RPRD1B, RPRD2, RPRM, RPRML, RPS10, RPS10-NUDT3, RPS11, RPS12, RPS13, RPS14, RPS15, RPS15A, RPS16, RPS17, RPS18, RPS19, RPS19BP1, RPS2, RPS20, RPS21, RPS23,
RPS24, RPS25, RPS26, RPS27, RPS27A, RPS27L, RPS28, RPS29, RPS3, RPS3A, RPS4X, RPS5, RPS6, RPS6KA1, RPS6KA2, RPS6KA3, RPS6KA4, RPS6KA5, RPS6KA6, RPS6KB1, RPS6KB2, RPS6KC1, RPS6KL1, RPS7, RPS8,
RPS9, RPSA, RPTOR, RPUSD1, RPUSD2, RPUSD3, RPUSD4, RRAD, RRAGA, RRAGB, RRAGC, RRAGD, RRAS, RRAS2, RRBP1, RREB1, RRM1, RRM2, RRM2B, RRN3, RRP1, RRP12, RRP15, RRP1B, RRP36,
RRP7A, RRP8, RRP9, RRS1, RSAD1, RSAD2, RSBN1, RSBN1L, RSF1, RSL1D1, RSL24D1, RSPH1, RSPH14, RSPH3, RSPH4A, RSPH6A, RSPH9, RSPO1, RSPO2, RSPRY1, RSRC1, RSRC2, RSRP1, RSU1, RTBDN,
RTCA, RTCB, RTEL1, RTEL1-TNFRSF6B, RTF1, RTF2, RTKN, RTKN2, RTL10, RTL5, RTL6, RTL8A, RTL8B, RTL8C, RTL9, RTN1, RTN2, RTN3, RTN4, RTN4IP1, RTN4R, RTN4RL1, RTN4RL2, RTP1, RTP2,
RTP3, RTP4, RTP5, RTRAF, RTTN, RUBCN, RUBCNL, RUFY1, RUFY2, RUFY3, RUFY4, RUMY1, RUMY2, RUMY4, RUNDC1, RUNDC3A, RUNDC3B, RUNX1, RUNX1T1, RUNX2, RUNX3, RUSC1, RUSC2, RUSF1, RUVBL1,
RUVBL2, RWDD1, RWDD2A, RWDD2B, RWDD3, RWDD4, RXFP1, RXFP3, RXFP4, RXRA, RXRB, RXRG, RXYLT1, RYBP, RYK, RYR1, RYR2, RYR3, S100A1, S100A10, S100A11, S100A12, S100A13, S100A14, S100A16,
S100A2, S100A3, S100A4, S100A5, S100A6, S100A7P3, S100A8, S100A9, S100PBP, S100Z, S1PR1, S1PR2, S1PR3, S1PR5, SAA4, SAAL1, SAC3D1, SACK1A, SACK1B, SACK1C, SACK1D, SACK1E, SACK1F, SACK1G, SACK1H,
SACM1L, SACS, SAE1, SAFB, SAFB2, SAG, SALL1, SALL2, SALL3, SALL4, SAMD10, SAMD11, SAMD12, SAMD13, SAMD14, SAMD15, SAMD3, SAMD4A, SAMD4B, SAMD5, SAMD7, SAMD8, SAMD9, SAMHD1, SAMM50,
SAMTOR, SANBR, SAP130, SAP18, SAP25, SAP30, SAP30BP, SAP30L, SAPCD1, SAPCD2, SAR1A, SAR1B, SARAF, SARM1, SARNP, SARS1, SARS2, SART1, SART3, SASH1, SASS6, SAT1, SAT2, SATB1, SATB2,
SATL1, SAV1, SAXO1, SAXO2, SAXO4, SAXO5, SAXO6, SAYSD1, SBDS, SBF1, SBF2, SBK1, SBK2, SBK3, SBNO1, SBNO2, SBSN, SBSPON, SC5D, SCAF1, SCAF11, SCAF4, SCAF8, SCAI, SCAMP1,
SCAMP2, SCAMP3, SCAMP4, SCAMP5, SCAND1, SCAND3, SCAP, SCAPER, SCARA3, SCARA5, SCARB1, SCARB2, SCARF1, SCARF2, SCCPDH, SCD, SCD5, SCEL, SCFD1, SCFD2, SCG2, SCG3, SCG5, SCGB1A1, SCGB1D2,
SCGB1D4, SCGB2A1, SCGB2A2, SCGB2B2, SCGB3A1, SCGB3A2, SCGN, SCHIP1, SCIN, SCLT1, SCLY, SCMH1, SCML1, SCML2, SCML4, SCN1A, SCN1B, SCN2A, SCN3A, SCN3B, SCN4A, SCN4B, SCN5A, SCN7A, SCN8A,
SCN9A, SCNM1, SCNN1A, SCNN1B, SCNN1D, SCNN1G, SCO1, SCO2, SCOC, SCP2, SCP2D1, SCPEP1, SCRIB, SCRN1, SCRN2, SCRN3, SCRT1, SCTR, SCUBE1, SCUBE2, SCUBE3, SCX, SCYGR1, SCYGR8, SCYL1,
SCYL2, SCYL3, SDAD1, SDC1, SDC2, SDC3, SDC4, SDCBP, SDCBP2, SDCCAG8, SDE2, SDF2, SDF2L1, SDF4, SDHA, SDHAF1, SDHAF2, SDHAF3, SDHAF4, SDHB, SDHC, SDHD, SDK1, SDK2, SDR16C5,
SDR39U1, SDR42E1, SDR9C7, SDS, SDSL, SEC11A, SEC11C, SEC13, SEC14L1, SEC14L2, SEC14L4, SEC14L5, SEC16A, SEC16B, SEC22A, SEC22B, SEC22C, SEC23A, SEC23B, SEC23IP, SEC24A, SEC24B, SEC24C, SEC24D, SEC31A,
SEC31B, SEC61A1, SEC61A2, SEC61B, SEC61G, SEC62, SEC63, SECISBP2, SECISBP2L, SECTM1, SEH1L, SEL1L, SEL1L2, SEL1L3, SELE, SELENBP1, SELENOF, SELENOH, SELENOI, SELENOK, SELENOM, SELENON, SELENOO, SELENOP, SELENOS,
SELENOT, SELENOV, SELENOW, SELL, SELPLG, SEM1, SEMA3A, SEMA3B, SEMA3C, SEMA3D, SEMA3E, SEMA3F, SEMA3G, SEMA4A, SEMA4B, SEMA4C, SEMA4D, SEMA4F, SEMA4G, SEMA5A, SEMA5B, SEMA6A, SEMA6B, SEMA6C, SEMA6D,
SEMA7A, SEMG2, SENP1, SENP2, SENP3, SENP3-EIF4A1, SENP5, SENP6, SENP7, SENP8, SEPHS1, SEPHS2, SEPSECS, SEPTIN1, SEPTIN10, SEPTIN11, SEPTIN12, SEPTIN2, SEPTIN3, SEPTIN4, SEPTIN5, SEPTIN6, SEPTIN7, SEPTIN8, SEPTIN9,
SERAC1, SERBP1, SERF2, SERGEF, SERHL2, SERINC1, SERINC2, SERINC3, SERINC4, SERINC5, SERP1, SERPINA1, SERPINA11, SERPINA12, SERPINA3, SERPINA4, SERPINA5, SERPINA9, SERPINB1, SERPINB2, SERPINB5, SERPINB6, SERPINB7, SERPINB8, SERPINB9,
SERPINE1, SERPINE2, SERPINE3, SERPINF1, SERPINH1, SERPINI1, SERPINI2, SERTAD1, SERTAD2, SERTAD3, SERTAD4, SESN1, SESN2, SESN3, SESTD1, SET, SETBP1, SETD1A, SETD1B, SETD2, SETD3, SETD4, SETD5, SETD6, SETD7,
SETD9, SETDB1, SETDB2, SETMAR, SETSIP, SETX, SEZ6, SEZ6L, SEZ6L2, SF1, SF3A1, SF3A2, SF3A3, SF3B1, SF3B2, SF3B3, SF3B4, SF3B5, SF3B6, SFI1, SFMBT1, SFMBT2, SFN, SFPQ, SFR1,
SFRP4, SFSWAP, SFT2D1, SFT2D2, SFT2D3, SFTA2, SFTA3, SFTPA1, SFTPA2, SFTPC, SFTPD, SFXN1, SFXN2, SFXN3, SFXN4, SFXN5, SGCA, SGCB, SGCD, SGCE, SGCZ, SGF29, SGIP1, SGK1, SGK2,
SGK3, SGMS1, SGMS2, SGO1, SGO2, SGPL1, SGPP1, SGPP2, SGSH, SGSM1, SGSM2, SGSM3, SGTA, SGTB, SH2B1, SH2B2, SH2B3, SH2D1B, SH2D2A, SH2D3A, SH2D3C, SH2D4A, SH2D4B, SH2D5, SH2D6,
SH2D7, SH3BGR, SH3BGRL2, SH3BGRL3, SH3BP1, SH3BP2, SH3BP4, SH3BP5, SH3BP5L, SH3D19, SH3GL1, SH3GL2, SH3GL3, SH3GLB1, SH3GLB2, SH3KBP1, SH3PXD2A, SH3PXD2B, SH3RF1, SH3RF2, SH3RF3, SH3TC1, SH3TC2, SH3YL1, SHANK1,
SHANK2, SHANK3, SHARPIN, SHB, SHBG, SHC1, SHC2, SHC3, SHC4, SHCBP1, SHCBP1L, SHF, SHFL, SHH, SHISA2, SHISA3, SHISA4, SHISA5, SHISA7, SHISA8, SHISA9, SHKBP1, SHLD1, SHLD2, SHLD3,
SHMT1, SHMT2, SHOC1, SHOC2, SHOX2, SHPK, SHPRH, SHQ1, SHROOM1, SHROOM2, SHROOM3, SHROOM4, SHTN1, SIAE, SIAH1, SIAH2, SIDT1, SIDT2, SIGIRR, SIGLEC1, SIGLEC11, SIGLEC15, SIGLEC6, SIGMAR1, SIK2,
SIK3, SIKE1, SIL1, SIM2, SIMC1, SIN3A, SIN3B, SINHCAF, SIPA1, SIPA1L1, SIPA1L2, SIPA1L3, SIRAL1, SIRAL2, SIRPA, SIRPB1, SIRPB2, SIRPD, SIRPG, SIRT1, SIRT2, SIRT3, SIRT4, SIRT5, SIRT6,
SIRT7, SIT1, SIVA1, SIX1, SIX2, SIX3, SIX4, SIX5, SIX6, SKA1, SKA2, SKA3, SKAP1, SKAP2, SKI, SKIC2, SKIC3, SKIC8, SKIDA1, SKIL, SKOR1, SKP1, SKP2, SLA, SLA2,
SLAIN1, SLAIN2, SLAMF6, SLAMF7, SLAMF9, SLBP, SLC10A1, SLC10A2, SLC10A3, SLC10A5, SLC10A7, SLC11A1, SLC11A2, SLC12A1, SLC12A2, SLC12A4, SLC12A5, SLC12A6, SLC12A7, SLC12A8, SLC12A9, SLC13A2, SLC13A3, SLC13A4, SLC14A1,
SLC14A2, SLC15A3, SLC15A4, SLC16A1, SLC16A10, SLC16A11, SLC16A13, SLC16A14, SLC16A2, SLC16A3, SLC16A4, SLC16A5, SLC16A6, SLC16A7, SLC16A8, SLC16A9, SLC17A1, SLC17A3, SLC17A5, SLC17A6, SLC17A7, SLC17A8, SLC17A9, SLC18A1, SLC18B1,
SLC19A1, SLC19A2, SLC19A3, SLC1A1, SLC1A2, SLC1A3, SLC1A4, SLC1A5, SLC1A6, SLC1A7, SLC20A1, SLC20A2, SLC22A11, SLC22A13, SLC22A15, SLC22A17, SLC22A2, SLC22A23, SLC22A3, SLC22A31, SLC22A4, SLC22A5, SLC22A7, SLC22A8, SLC22A9,
SLC23A1, SLC23A2, SLC23A3, SLC24A1, SLC24A3, SLC24A4, SLC25A1, SLC25A10, SLC25A11, SLC25A12, SLC25A13, SLC25A14, SLC25A15, SLC25A16, SLC25A17, SLC25A18, SLC25A19, SLC25A20, SLC25A21, SLC25A22, SLC25A23, SLC25A24, SLC25A25, SLC25A26, SLC25A27,
SLC25A28, SLC25A29, SLC25A3, SLC25A30, SLC25A32, SLC25A33, SLC25A34, SLC25A35, SLC25A36, SLC25A37, SLC25A38, SLC25A39, SLC25A4, SLC25A40, SLC25A42, SLC25A43, SLC25A44, SLC25A45, SLC25A46, SLC25A48, SLC25A5, SLC25A51, SLC25A53, SLC25A6, SLC26A1,
SLC26A10P, SLC26A11, SLC26A2, SLC26A3, SLC26A4, SLC26A5, SLC26A6, SLC26A7, SLC26A9, SLC27A1, SLC27A2, SLC27A3, SLC27A4, SLC27A5, SLC27A6, SLC28A1, SLC28A2, SLC29A1, SLC29A2, SLC29A3, SLC29A4, SLC2A1, SLC2A10, SLC2A11, SLC2A12,
SLC2A13, SLC2A14, SLC2A2, SLC2A3, SLC2A4, SLC2A4RG, SLC2A5, SLC2A6, SLC2A8, SLC2A9, SLC30A1, SLC30A10, SLC30A3, SLC30A4, SLC30A5, SLC30A6, SLC30A7, SLC30A8, SLC30A9, SLC31A1, SLC31A2, SLC33A1, SLC33A2, SLC34A1, SLC34A3,
SLC35A1, SLC35A2, SLC35A3, SLC35A4, SLC35A5, SLC35B1, SLC35B2, SLC35B3, SLC35B4, SLC35C1, SLC35D1, SLC35D2, SLC35D3, SLC35D4, SLC35E1, SLC35E2A, SLC35E2B, SLC35E3, SLC35E4, SLC35F1, SLC35F2, SLC35F3, SLC35F4, SLC35F5, SLC35F6,
SLC35G1, SLC35G2, SLC35G6, SLC35H1, SLC36A1, SLC36A2, SLC36A3, SLC36A4, SLC37A1, SLC37A2, SLC37A3, SLC38A1, SLC38A10, SLC38A11, SLC38A12, SLC38A2, SLC38A3, SLC38A4, SLC38A5, SLC38A6, SLC38A7, SLC38A8, SLC38A9, SLC39A1, SLC39A10,
SLC39A11, SLC39A13, SLC39A14, SLC39A2, SLC39A3, SLC39A4, SLC39A6, SLC39A7, SLC39A8, SLC39A9, SLC3A2, SLC40A1, SLC41A1, SLC41A2, SLC41A3, SLC43A1, SLC43A2, SLC43A3, SLC44A1, SLC44A2, SLC44A3, SLC44A4, SLC45A2, SLC45A3, SLC45A4,
SLC46A1, SLC46A2, SLC46A3, SLC47A1, SLC47A2, SLC48A1, SLC49A3, SLC49A4, SLC4A1, SLC4A10, SLC4A11, SLC4A1AP, SLC4A2, SLC4A3, SLC4A4, SLC4A5, SLC4A7, SLC4A8, SLC50A1, SLC51A, SLC51B, SLC52A1, SLC52A2, SLC52A3, SLC5A1,
SLC5A11, SLC5A2, SLC5A3, SLC5A5, SLC5A6, SLC60A1, SLC60A2, SLC61A1, SLC66A1, SLC66A1LP, SLC66A2, SLC66A3, SLC67A1, SLC67A1-AS, SLC67A2, SLC68A1, SLC6A11, SLC6A12, SLC6A13, SLC6A14, SLC6A15, SLC6A17, SLC6A19, SLC6A20, SLC6A3,
SLC6A4, SLC6A5, SLC6A6, SLC6A7, SLC6A8, SLC6A9, SLC71A1, SLC71A2, SLC71A3P, SLC75A1, SLC7A1, SLC7A10, SLC7A11, SLC7A13, SLC7A2, SLC7A5, SLC7A6, SLC7A6OS, SLC7A7, SLC7A8, SLC7A9, SLC8A1, SLC8A2, SLC8A3, SLC8B1,
SLC9A1, SLC9A2, SLC9A5, SLC9A6, SLC9A7, SLC9A8, SLC9A9, SLC9B1, SLC9B2, SLC9C1, SLC9C2, SLC9D1, SLCO1B1, SLCO1B3, SLCO1C1, SLCO2A1, SLCO2B1, SLCO3A1, SLCO4A1, SLCO4C1, SLCO5A1, SLF1, SLF2, SLFN11, SLFN12,
SLFN12L, SLFN13, SLFN5, SLIRP, SLIRP-OT1, SLIT1, SLIT2, SLIT3, SLITRK2, SLITRK3, SLITRK5, SLITRK6, SLK, SLMAP, SLN, SLPI, SLTM, SLU7, SLURP1, SLURP2, SLX4, SLX4IP, SLX9, SMAD1, SMAD2,
SMAD3, SMAD4, SMAD5, SMAD6, SMAD7, SMAD9, SMAGP, SMAP1, SMAP2, SMARCA1, SMARCA2, SMARCA4, SMARCA5, SMARCAD1, SMARCAL1, SMARCB1, SMARCC1, SMARCC2, SMARCD1, SMARCD2, SMARCD3, SMARCE1, SMC1A, SMC1B, SMC2,
SMC3, SMC4, SMC5, SMC6, SMCHD1, SMCO1, SMCO2, SMCO4, SMCR8, SMDT1, SMG1, SMG5, SMG6, SMG7, SMG8, SMG9, SMIM1, SMIM10, SMIM10L1, SMIM10L2A, SMIM10L2B, SMIM11, SMIM11B, SMIM12, SMIM13,
SMIM14, SMIM15, SMIM19, SMIM2, SMIM20, SMIM22, SMIM24, SMIM26, SMIM29, SMIM30, SMIM31, SMIM35, SMIM36, SMIM39, SMIM5, SMIM7, SMIM8, SMKR1, SMNDC1, SMO, SMOC1, SMOC2, SMOX, SMPD1, SMPD2,
SMPD3, SMPD4, SMPDL3A, SMPDL3B, SMPX, SMS, SMTN, SMTNL2, SMU1, SMUG1, SMURF1, SMURF2, SMYD2, SMYD3, SMYD4, SMYD5, SNAI1, SNAI2, SNAI3, SNAP23, SNAP25, SNAP29, SNAP47, SNAP91, SNAPC1,
SNAPC2, SNAPC3, SNAPC4, SNAPC5, SNAPIN, SNCA, SNCAIP, SNCB, SNCG, SND1, SNED1, SNF8, SNIP1, SNN, SNORC, SNPH, SNRK, SNRNP200, SNRNP25, SNRNP27, SNRNP35, SNRNP40, SNRNP48, SNRNP70, SNRPA,
SNRPA1, SNRPB, SNRPB2, SNRPC, SNRPD1, SNRPD2, SNRPD3, SNRPE, SNRPF, SNRPG, SNRPN, SNTA1, SNTB1, SNTB2, SNTG1, SNTG2, SNU13, SNUPN, SNURF, SNW1, SNX1, SNX10, SNX11, SNX12, SNX13,
SNX14, SNX15, SNX16, SNX17, SNX18, SNX19, SNX2, SNX21, SNX22, SNX24, SNX25, SNX27, SNX29, SNX3, SNX30, SNX31, SNX32, SNX33, SNX4, SNX5, SNX6, SNX7, SNX8, SNX9, SOAT1,
SOBP, SOCS1, SOCS2, SOCS3, SOCS4, SOCS5, SOCS6, SOCS7, SOD1, SOD2, SOD3, SOHLH1, SOHLH2, SON, SORBS1, SORBS2, SORBS3, SORCS1, SORCS2, SORCS3, SORD, SORL1, SORT1, SOS1, SOS2,
SOST, SOSTDC1, SOWAHA, SOWAHB, SOWAHC, SOWAHD, SOX12, SOX13, SOX14, SOX15, SOX18, SOX2, SOX21, SOX5, SOX6, SOX7, SOX8, SOX9, SP1, SP100, SP110, SP140, SP140L, SP2, SP3,
SP4, SP5, SP6, SP7, SP8, SP9, SPA17, SPAAR, SPACA1, SPACA5, SPACA6, SPACA9, SPACDR, SPAG1, SPAG16, SPAG17, SPAG4, SPAG5, SPAG7, SPAG8, SPAG9, SPAM1, SPARC, SPARCL1, SPART,
SPAST, SPATA1, SPATA12, SPATA13, SPATA16, SPATA17, SPATA18, SPATA19, SPATA2, SPATA20, SPATA24, SPATA2L, SPATA32, SPATA33, SPATA4, SPATA6, SPATA6L, SPATA7, SPATA9, SPATC1, SPATC1L, SPATS1, SPATS2, SPATS2L, SPC24,
SPC25, SPCS1, SPCS2, SPCS3, SPDEF, SPDL1, SPDYA, SPDYC, SPECC1, SPECC1L, SPEF1, SPEF2, SPEG, SPEM1, SPEM2, SPEN, SPESP1, SPG11, SPG21, SPG7, SPHK1, SPHK2, SPICE1, SPIDR, SPIN1,
SPIN2A, SPIN2B, SPIN3, SPIN4, SPINDOC, SPINK1, SPINK13, SPINK2, SPINK4, SPINK5, SPINK6, SPINK7, SPINK8, SPINT1, SPINT2, SPIRE1, SPIRE2, SPMAP2, SPMAP2L, SPMIP11, SPMIP3, SPMIP4, SPMIP5, SPMIP6, SPMIP8
